# N-acetylglucosaminylphosphatidylinositol deacetylase activity

Organism: Saccharomyces cerevisiae S288C
Source: Gene Ontology annotations
Aspect: molecular function
Evidence codes: IBA biological aspect of ancestor; IDA direct assay; IEA electronic annotation

Catalysis of the reaction: N-acetyl-D-glucosaminylphosphatidylinositol + H2O = D-glucosaminylphosphatidylinositol + acetate. This reaction is the second step of the biosynthesis of glycosylphosphatidylinositol (GPI), used to anchor various eukaryotic proteins to the cell-surface membrane.

Genes annotated directly (1):
- GPI12 (N-acetylglucosaminylphosphatidylinositol deacetylase): enables, IDA PMID:10085243; IEA; IBA

Identifier: GO:0000225
Parent terms: is a hydrolase activity, acting on carbon-nitrogen (but not peptide) bonds, in linear amides; is a deacetylase activity
